# AVUTOMETINIB

Organism: Homo sapiens
Source: DGIdb

Targets (11):
- BRAF (B-Raf proto-oncogene, serine/threonine kinase): JAX-CKB
- FGFR1 (fibroblast growth factor receptor 1): JAX-CKB
- FGFR2 (fibroblast growth factor receptor 2): JAX-CKB
- FGFR3 (fibroblast growth factor receptor 3): JAX-CKB
- MAP2K1 (mitogen-activated protein kinase kinase 1): inhibitor; ChEMBL, DTC, GuideToPharmacology
- MAP2K2 (mitogen-activated protein kinase kinase 2): inhibitor; ChEMBL
- MAP2K7 (mitogen-activated protein kinase kinase 7): TTD
- NRAS (NRAS proto-oncogene, GTPase): JAX-CKB
- RAF1 (Raf-1 proto-oncogene, serine/threonine kinase): inhibitor; GuideToPharmacology
- SGSM3 (small G protein signaling modulator 3): TTD
- ZHX2 (zinc fingers and homeoboxes 2): TTD
